microRNA set: UGCCCUG
Species: Sus scrofa
Database: miEAA, miRBase Seed family mature

microRNAs (1):
- ssc-miR-874
